LOU-NH91
Homo sapiens, Enrichr library DepMap CRISPR GeneDependency CellLines 2023

Set type: genes whose CRISPR knockout reduces the fitness of a cancer cell line
Resource: https://depmap.org/

Genes (280):
ABRAXAS1 AHCYL1 AMY2A ANAPC13 ARHGAP11A ARHGEF5 ARID5A ARMC10 ARMC5 ARPC2 ARPP19 ASS1 ATAD5 ATP23 ATRX AVEN AVPR1A BARD1 BCAP31 BLTP1 BNIP3 BRCA2 BRD2 BSG C17orf58
C19orf25 CA5A CADM4 CARM1 CASC3 CD276 CD6 CDC25A CDC42SE1 CEACAM6 CEP131 CEP55 CEP97 CHTF8 CIMAP3 CIT CITED4 CKAP2 CLK2 CNOT2 COG2 COG4 COG6 COXFA4 CPAMD8
CRACDL CREBBP CSDE1 CTDNEP1 CYB561D1 DDN DIAPH3 DIP2B DIS3L DNAJA1 DPF1 DUSP22 DYNC1LI2 EEF1A1 EFNA3 EGFR EHMT2 EIF1AY ENO1 EPOP FAAP20 FAM25A FCGR1A FERMT2 FITM2
FOCAD FOSL1 GATAD2A GET4 GIGYF2 GOLT1B GOT2 GPAT2 GPI GSTM3 H1-2 H2AC25 H2AC7 H2BC17 H3-3B H3-4 H3C11 H4C4 HEATR3 HID1 HJV HK1 HK2 HSD3B1 HSF1
HSP90AA1 HSP90AB1 HSPA13 ICAM5 IKBKG ILK IMMT INHBE INTS4 ITGAV ITGB5 JUN KCNJ9 KIAA2013 KIF14 KIF22 KLF16 KPNA2 KRT8 KRTAP21-1 KRTAP5-3 LCE1F LCE2C LCE3C LENG8
LIMD2 LMNA LSM12 LSM14A LST1 MALL MAP2K3 MAP3K11 MAP3K7 MAPK14 MBTD1 MEAF6 MED19 MED24 MED7 MIX23 MIXL1 MRGPRX3 MTA2 MYG1 NACA2 NASP NFATC2IP NFE2L3 NFKBIE
NISCH NPHP1 NRBF2 NSMCE1 NSMCE2 NSMCE4A NUDT16L1 NUP58 NUPR2 OVGP1 PAPPA PC PCCB PCNP PCNX3 PDPR PEX11B PFKP PGP PIGY PIK3CA PNISR POLQ POLR1G POLR3D
PPP2R2A PRDX2 PRRC2A PRUNE1 PTBP1 PTMS RAB18 RAB1A RASGRP2 RB1CC1 RBM10 RBM23 RDM1 RELA RIPK3 RNF14 RNF212B RNF25 RNF31 RPL13A RPL15 RPL21 RPL23A RPL35A RPL36A
RPL6 RPL7L1 RPS10 RPS2 RPS6KB1 RPSA RRN3 RSPH9 SBK1 SCAF1 SCG5 SCYL1 SDHAF2 SEL1L SHC1 SIGLEC11 SKIC2 SKIC3 SLC25A41 SLC25A5 SLC2A1 SLC39A10 SLC3A2 SLC4A7 SMG1
SMG8 SMIM3 SNRPD3 SOS1 SOWAHC SPAG5 SPECC1L SPRR1B SRCIN1 SUMO2 SURF4 TAF11 TAF13 TAF3 TAFAZZIN TBC1D20 TEAD1 TEKT4 TEPSIN TFAP2D TGFBRAP1 TLN1 TM9SF3 TMEM11 TRAF6
TRAPPC13 TSGA10 UBC UBIAD1 UNC50 UQCR11 USE1 USP18 USP32 VOPP1 VPS4A WDR36 WDR70 XRCC2 YAP1 YEATS2 YJEFN3 YPEL1 YWHAZ ZBTB7A ZC3H13 ZFC3H1 ZFP36L2 ZMYND8 ZNF532
ZNF593 ZNF730 ZNF91 ZNFX1 ZNRD2
